# Erythroblasts

Organism: Homo sapiens
Source: Enrichr library PanglaoDB Augmented 2021
Set type: marker genes of a cell type
Resource: https://panglaodb.se/

Genes (124):
ICAM3, RGS18, SLC25A37, LMO2, RGS19, LYL1, GRAP2, EPOR, HBM, PIK3CG, OR2W3, PIM1, MFSD2B, MPP1, HHEX, SLC4A1, ARHGAP45, HBG1, IL27RA, CD44, RNASE2, TFRC, STAP1, BPGM, CD244,
SLFN14, BTK, KMT5A, CEBPE, FAM117A, HBD, TFR2, STK10, GPSM3, ELF1, ITGA2B, S1PR4, ENG, ADGRE5, CSF2RB, RELT, GFI1, ETS1, RAB44, RAC2, SPTA1, TRIM58, TUBB1, GYPA, RNASE3,
NMI, ADGRE2, SNAP23, FERMT3, P2RX1, ARPC1B, PRSS57, FBXO7, C11orf21, TAL1, SH2B3, GMFG, PNP, HEMGN, PIEZO1, CR1L, TREML2, ACRBP, DOK3, ADCY7, UNC13D, KIT, VASP, STAT5A, GYPB,
NRROS, ICAM4, FXYD5, KLF1, IGBP1, TALDO1, NFE2, ANXA2R, AHSP, SPN, HBBP1, FAM78A, GAB3, CCND3, ITGB1, MPO, ALAS2, GATA1, LBR, GRSF1, DOCK2, TMC8, PTPN7, RPIA, SIPA1,
RHOG, EPB42, ZC3HAV1, CGA, LMNB1, GFI1B, ARHGDIB, RHAG, ELF4, WRN, P2RY8, TSPAN32, RGS10, CDH1, CFP, RAB27A, USE1, BCL11A, LRP8, HBG2, RASGRP4, PRG2, CLC, MS4A3
